Organism: Sus scrofa
Source: Gene Ontology annotations
Aspect: molecular function
Evidence codes: IEA electronic annotation

Genes annotated directly (1):
- ACVR2A: enables, IEA

GO term: activin receptor activity, type II
Combining with activin to initiate a change in cell activity; upon ligand binding, binds to and catalyses the phosphorylation of a type I activin receptor.
Identifier: GO:0016362
Synonyms: type II activin receptor activity
Parent terms: is a activin receptor activity
